Organism: Mus musculus
Source: MSigDB 2026.2.Mm, Mammalian Phenotype Ontology

Members (243):
1700016L21Rik, Abcc1, Adora3, Alox5, Alox5ap, Arhgap15, Arhgap25, Arhgef1, Asxl1, B4galt1, Bcl2a1a, Bcr, Btk, C3, C3ar1, C5ar1, Capg, Cav1, Cblb, Ccl11, Ccl2, Ccr1, Ccr3, Ccr6, Cd14,
Cd177, Cd300a, Cd300lf, Cd44, Cd47, Cd69, Cd82, Cdh5, Cebpe, Chi3l1, Clcn3, Clec12a, Clec4n, Clec7a, Clnk, Cma1, Cmklr1, Col17a1, Coro1a, Csf2rb, Csf3, Csf3r, Cst7, Ctsc, Cttn,
Cxcl5, Cxcr2, Cyba, Cybb, Dock2, Dok2, Dusp1, Dusp2, Edil3, Elane, Enpp3, Entpd1, Fam3d, Fastk, Fcer1a, Fcer1g, Fcer2a, Fcgr2b, Fcgr3, Fcmr, Ffar2, Fgg, Flot1, Fpr1, Fpr2,
Fut7, Fyn, G6pc3, Gab2, Gbp5, Git2, Gja1, Gnai2, Gsn, Hck, Hpse, Hrh4, Hspb1, Hvcn1, Icam1, Icam2, Il12b, Il13, Il17ra, Il18, Il1r1, Il1rl1, Il21r, Il23a, Il2rg,
Il36g, Il4, Il5, Il6, Inpp5d, Itgal, Itgam, Itgb2, Jdp2, Kdm6b, Kit, Kmt2e, Lat2, Lbp, Lcn2, Lcp1, Lgals3, Lilrb4a, Lsp1, Ltb4r1, Ltb4r2, Ly96, Mcoln2, Mcpt4, Mdk,
Milr1, Mir142, Mir223, Mitf, Mmp24, Mmp25, Mmp28, Mmp9, Morrbid, Mpo, Mpp1, Mrgprb2, Ms4a2, Ms4a4a, Myd88, Myo1f, Ncf1, Ncf4, Nckap1l, Ndst2, Nf1, Nfatc2, Nfe2l2, Nlrp12, Nlrx1,
Nod2, Nos1, Nos3, Npr1, Orai1, Orai2, Ormdl3, Otud7b, P2rx4, P2rx7, Padi2, Padi4, Pak1, Pde4b, Pde4d, Pglyrp1, Pik3cg, Pik3r5, Pik3r6, Pilra, Pim1, Pip5k1b, Pla2g10, Pla2g3, Pla2g4a,
Plac8, Plau, Plaur, Pld2, Pram1, Prex1, Prkcd, Prss57, Prtn3, Ptgdr, Ptgdr2, Ptgds, Ptn, Ptprc, Rab27a, Rab44, Rac2, Rap1a, Rasgrp2, Rasgrp4, Relb, Retnla, Rgs13, Rhoh, Rigi,
Rnase2a, Rock1, S100a4, S100a9, Sac3d1, Sele, Selenok, Sell, Selp, Selplg, Serpinb1a, Sftpd, Siglece, Siglecf, Slamf6, Slc37a4, Smad3, Smpd1, Spred1, Srr, Sstr4, St3gal6, St6gal1, Stat6, Stim1,
Stk24, Stx11, Stx3, Stxbp2, Syk, Tacr1, Tax1bp1, Ticam1, Tlr4, Tmem268, Tnf, Tpsb2, Traf3ip2, Trib3, Trpm2, Vamp8, Was, Wdr1

Set: MP_ABNORMAL_GRANULOCYTE_PHYSIOLOGY
any functional anomaly of neutrophils, eosinophils, or basophils
Exact source: MP:0002462
